GO term: phosphopantetheine binding
Species: Candida albicans SC5314
Database: Gene Ontology annotations
Description: Binding to phosphopantetheine, the vitamin pantetheine 4'-(dihydrogen phosphate).
Identifier: GO:0031177
Parent terms: is a vitamin binding; is a anion binding; is a modified amino acid binding; is a sulfur compound binding
Aspect: molecular function
Evidence codes: IEA electronic annotation

Genes annotated directly (1):
- LYS2 (L-aminoadipate-semialdehyde dehydrogenase): enables, IEA
